# TSO1 (AT3G22780)

Organism: Arabidopsis thaliana
Source: AGRIS AtRegNet

Confirmed direct targets, PMID 25533953 (3):
- KNAT7 (homeobox knotted-like protein)
- PHB (Homeobox-leucine zipper family protein / lipid-binding START domain-containing protein)
- REV (Homeobox-leucine zipper family protein / lipid-binding START domain-containing protein)
